Organism: Homo sapiens
Source: Enrichr library PhenGenI Association 2021
Set type: genes mapped to variants associated with a trait
Resource: https://www.ncbi.nlm.nih.gov/gap/phegeni

Genes (35):
- ADGRL4 (adhesion G protein-coupled receptor L4)
- AKAP6 (A-kinase anchoring protein 6)
- ALDH4A1 (aldehyde dehydrogenase 4 family member A1)
- CAMK1D (calcium/calmodulin dependent protein kinase ID)
- CDH9 (cadherin 9)
- CFAP418-AS1 (CFAP418 antisense RNA 1)
- GRID1 (glutamate ionotropic receptor delta type subunit 1)
- LINC00351 (long independently transcribed non-coding RNA 351)
- LRMDA (leucine rich melanocyte differentiation associated)
- LRP2 (LDL receptor related protein 2)
- MCTP1 (multiple C2 and transmembrane domain containing 1)
- MIR548AJ2 (microRNA 548aj-2)
- MSNP1 (moesin pseudogene 1)
- MTND1P3 (MT-ND1 pseudogene 3)
- MTND5P3 (MT-ND5 pseudogene 3)
- MYL6P4 (MYL6 pseudogene 4)
- NALF1 (NALCN channel auxiliary factor 1)
- NTNG1 (netrin G1)
- PET117 (PET117 cytochrome c oxidase chaperone)
- PPP3CA (protein phosphatase 3 catalytic subunit alpha)
- QSOX1 (quiescin sulfhydryl oxidase 1)
- RPL15P1 (ribosomal protein L15 pseudogene 1)
- RPL23P3 (ribosomal protein L23 pseudogene 3)
- SEM1P1 (SEM1 pseudogene 1)
- SGPP2 (sphingosine-1-phosphate phosphatase 2)
- SMIM21 (small integral membrane protein 21)
- SOX2-OT (SOX2 overlapping transcript)
- SRPX (sushi repeat containing protein X-linked)
- SSBP2 (single stranded DNA binding protein 2)
- THSD7A (thrombospondin type 1 domain containing 7A)
- TMEM106B (transmembrane protein 106B)
- TSHZ1 (teashirt zinc finger homeobox 1)
- VGLL4 (vestigial like family member 4)
- WWOX (WW domain containing oxidoreductase)
- ZNF804B (zinc finger protein 804B)

Set: Anorexia Nervosa
